Organism: Homo sapiens
Source: Enrichr library lncHUB lncRNA Co-Expression
Set type: genes whose expression correlates most with the named gene across public RNA-seq samples
Resource: https://amp.pharm.mssm.edu/lnchub/

Genes (100):
KMT2C, MBD5, GPR82, SMG1, TNRC6B, ZNF124, ZNF808, PLEKHA3, NFAT5, RC3H1, BLTP1, ETDC, SLC9C1, POU5F2, GPR52, GDAP2, OCLM, CDR1, CCDC144A, ZNF891, N4BP2L2, GPR18, SPDYE16, ANKRD36B, SPDYE1,
USF3, ZNF81, ANKAR, SPATA12, OR2D3, ADAM20, C11orf65, TAS2R3, KDM7A, PHC3, USP45, TAS2R13, ACTR3C, PRELID2, ZNF91, SPDYE2, SPIN2A, SPDYE6, BIRC6, BDP1, TAS2R31, TAS2R19, VPS13C, OR1L6, ZBED6,
UBN2, ANKRD36C, NOTCH2NLA, TAS2R30, SPMIP2, ZNF717, ZNF460, PUS7L, WDR74, HAPSTR1, ATAD2B, VPS13B, SLC60A2, KCNRG, DIP2C-AS1, GCNT7, INO80D, C5orf63, MYSM1, ZNF852, ZBTB37, VMP1, PRSS48, BTBD18, ALMS1,
NEBL, PBOV1, OR1L4, GJA9, AGO3, ZBTB20, BAZ2B, TYW5, ZNF782, ANKRD61, TAS2R4, LCOR, TAS2R46, ZNF587B, SHPRH, SPATA31G1, OR2D2, ZNF484, SPDYE2B, DGKH, SPDYE5, TAS2R50, ANKRD36, TMPPE, CCDC7

Gene set: LINC00513
